HIRA (Homo sapiens): relations recorded in curated interaction databases

HIRA interacts with AIM2 (IntAct/BioGRID) [PMID 25665578]; AR (BioGRID) [PMID 33640491]; ASF1A (BIND/IntAct/DIP/BioGRID/HPRD) [PMID 15621527, 16980972, 17242207, 18378699, 19029251, 21414300 and 8 more]; ASF1B (IntAct/DIP/BioGRID) [PMID 16980972, 24981860, 26527279, 28514442, 33961781]; BAG2 (BioGRID) [PMID 33961781]; BAG5 (BioGRID) [PMID 27217568]; BDP1 (BioGRID) [PMID 23602572]; BRF1 (BioGRID) [PMID 23602572]; BRF2 (BioGRID) [PMID 23602572]; BTF3 (BioGRID) [PMID 33644029]; CABIN1 (BioGRID) [PMID 21414300, 21807893, 22195966, 24981860, 27217568, 33961781]; CALD1 (BioGRID) [PMID 35271311]; CALML5 (BioGRID) [PMID 24981860]; CAPZB (BioGRID) [PMID 35271311]; CCNA2 (BIND) [PMID 11238922]; CDAN1 (BioGRID) [PMID 24981860]; CDC5L (IntAct) [PMID 20467437]; CDIN1 (BioGRID) [PMID 24981860]; CDK2 (HPRD) [PMID 11238922]; CDX1 (IntAct/BioGRID) [PMID 28514442, 33961781]; CENPA (BioGRID) [PMID 34079125]; CSPG5 (BioGRID) [PMID 33961781]; CSTA (BioGRID) [PMID 24981860]; CTCF (BioGRID) [PMID 23602572]; CTTN (BioGRID) [PMID 35271311].
HIRA interacts with CUL3 (BioGRID) [PMID 25011449]; DBNL (BioGRID) [PMID 35271311]; DCD (BioGRID) [PMID 27217568]; DHRS2 (BioGRID) [PMID 33961781]; DNAJA2 (BioGRID) [PMID 17242198, 33961781]; DSG1 (BioGRID) [PMID 27217568]; E2F1 (BioGRID) [PMID 23602572]; E2F4 (BioGRID) [PMID 23602572]; E2F6 (BioGRID) [PMID 23602572]; ELAVL1 (BioGRID) [PMID 19322201]; ELF4 (IntAct/BioGRID) [PMID 35140242]; ELK3 (IntAct/BioGRID) [PMID 35140242]; EP300 (BioGRID) [PMID 23602572]; ESR1 (IntAct/BioGRID) [PMID 31527615]; ESR2 (BioGRID) [PMID 29509190]; ETV7 (IntAct/BioGRID) [PMID 35140242]; FABP5 (BioGRID) [PMID 24981860]; FOS (BioGRID) [PMID 23602572]; FOXK2 (IntAct/BioGRID) [PMID 25609649]; GRHL1 (IntAct) [PMID 35013237]; GSTK1 (BioGRID) [PMID 33961781]; GTF2I (BioGRID) [PMID 23602572]; GTF3C1 (BioGRID) [PMID 23602572]; H1-5 (IntAct/BioGRID) [PMID 30021884]; H2AC4 (BioGRID) [PMID 33961781].
HIRA interacts with H2AC8 (BioGRID) [PMID 33961781]; H2BC12 (BioGRID) [PMID 9710638]; H2BC21 (HPRD) [PMID 9710638]; H2BC5 (BioGRID/HPRD) [PMID 9710638]; H3-3A (IntAct/BioGRID/HPRD) [PMID 9731536, 14718166, 19410545, 20211137, 21047901, 22195966 and 4 more]; H3-3B (IntAct/BioGRID/HPRD) [PMID 9731536, 14718166, 19410545, 20211137, 21047901, 22195966 and 4 more]; H3C1 (IntAct/BioGRID) [PMID 24981860, 25281560, 29568061, 33961781, 34079125, 36089195]; H3C10 (IntAct/BioGRID) [PMID 24981860, 25281560, 29568061, 33961781, 34079125, 36089195]; H3C11 (IntAct/BioGRID) [PMID 24981860, 25281560, 29568061, 33961781, 34079125, 36089195]; H3C12 (IntAct/BioGRID) [PMID 24981860, 25281560, 29568061, 33961781, 34079125, 36089195]; H3C13 (BioGRID) [PMID 21724829]; H3C14 (BioGRID) [PMID 21724829]; H3C15 (BioGRID) [PMID 21724829]; H3C2 (IntAct/BioGRID) [PMID 24981860, 25281560, 29568061, 33961781, 34079125, 36089195]; H3C3 (IntAct/BioGRID) [PMID 24981860, 25281560, 29568061, 33961781, 34079125, 36089195]; H3C4 (IntAct/BioGRID) [PMID 24981860, 25281560, 29568061, 33961781, 34079125, 36089195]; H3C6 (IntAct/BioGRID) [PMID 24981860, 25281560, 29568061, 33961781, 34079125, 36089195]; H3C7 (IntAct/BioGRID) [PMID 24981860, 25281560, 29568061, 33961781, 34079125, 36089195]; H3C8 (IntAct/BioGRID) [PMID 24981860, 25281560, 29568061, 33961781, 34079125, 36089195]; H4C1 (BioGRID) [PMID 21724829, 30804502, 33961781]; H4C11 (BioGRID) [PMID 21724829, 30804502, 33961781]; H4C12 (BioGRID) [PMID 21724829, 30804502, 33961781]; H4C13 (BioGRID) [PMID 21724829, 30804502, 33961781]; H4C14 (BioGRID) [PMID 21724829, 30804502, 33961781]; H4C15 (BioGRID) [PMID 21724829, 30804502, 33961781].
HIRA interacts with H4C16 (BioGRID) [PMID 21724829, 30804502, 33961781]; H4C2 (BioGRID) [PMID 21724829, 30804502, 33961781]; H4C3 (BioGRID) [PMID 21724829, 30804502, 33961781]; H4C4 (BioGRID) [PMID 21724829, 30804502, 33961781]; H4C5 (BioGRID) [PMID 21724829, 30804502, 33961781]; H4C6 (BioGRID) [PMID 21724829, 30804502, 33961781]; H4C8 (BioGRID) [PMID 21724829, 30804502, 33961781]; H4C9 (BioGRID) [PMID 21724829, 30804502, 33961781]; HAT1 (BioGRID) [PMID 24981860]; HIRIP3 (BioGRID/HPRD) [PMID 9710638]; HMGA1 (BioGRID) [PMID 33961781]; HNF1B (IntAct/BioGRID) [PMID 35140242]; HNF4A (IntAct/BioGRID) [PMID 35140242]; HNRNPD (BioGRID) [PMID 15231747]; HSPA8 (BioGRID) [PMID 27217568]; IFITM1 (BioGRID) [PMID 28981850]; IRF2 (IntAct/BioGRID) [PMID 30833792]; JUN (BioGRID) [PMID 23602572]; JUND (BioGRID) [PMID 23602572]; LGALS7 (BioGRID) [PMID 27217568]; LGALS7B (BioGRID) [PMID 27217568]; LHX3 (IntAct/BioGRID) [PMID 35140242]; MAP3K7 (BioGRID) [PMID 27217568]; MAX (BioGRID) [PMID 23602572]; MCM2 (BioGRID) [PMID 24981860].
HIRA interacts with MECP2 (IntAct/BioGRID) [PMID 28514442, 33961781]; MEF2A (IntAct/BioGRID) [PMID 25609649]; MEF2D (BioGRID) [PMID 21414300]; MKI67 (IntAct/BioGRID) [PMID 26949251]; MOV10 (BioGRID) [PMID 22658674]; MYC (IntAct/BioGRID) [PMID 21150319, 23602572, 29467282]; NASP (BioGRID) [PMID 24981860]; NFATC2 (BioGRID) [PMID 27637333]; NFU1 (BioGRID/HPRD) [PMID 11342215]; NKX3-1 (BioGRID) [PMID 33961781]; NR2C2 (BioGRID) [PMID 23602572]; NRF1 (BioGRID) [PMID 23602572]; NXF1 (BioGRID) [PMID 22658674]; OAS1 (BioGRID) [PMID 28981850]; OGT (BioGRID) [PMID 27217568]; PDX1 (BioGRID) [PMID 33961781]; PFKFB3 (BioGRID) [PMID 27217568]; PML (BioGRID) [PMID 23222847, 34795231]; POLR2A (BioGRID) [PMID 22195966, 23602572]; POLR3A (BioGRID) [PMID 23602572]; PPIB (IntAct/BioGRID) [PMID 30021884]; PTBP3 (IntAct) [PMID 22575643]; PYHIN1 (IntAct/BioGRID) [PMID 25665578]; RANBP1 (BioGRID) [PMID 35271311]; RBBP4 (BioGRID) [PMID 33961781].
HIRA interacts with RBBP7 (BioGRID) [PMID 24981860]; RIF1 (BioGRID) [PMID 24981860]; RPA1 (BioGRID) [PMID 28107649]; RPA2 (BioGRID) [PMID 28107649]; RUVBL1 (BioGRID) [PMID 27217568]; S100A14 (BioGRID) [PMID 24981860]; SAMHD1 (BioGRID) [PMID 27217568]; SMARCA2 (BioGRID) [PMID 23602572]; SMARCA4 (BioGRID) [PMID 23602572]; SMARCB1 (BioGRID) [PMID 23602572]; SMARCC1 (BioGRID) [PMID 23602572]; SMARCC2 (BioGRID) [PMID 23602572]; SNW1 (IntAct) [PMID 20467437]; SOX6 (IntAct/BioGRID) [PMID 35140242]; SP4 (IntAct/BioGRID) [PMID 28514442, 33961781]; SPRR1B (BioGRID) [PMID 24981860]; STAU1 (BioGRID) [PMID 36232890]; TCF7L2 (IntAct/BioGRID) [PMID 30833792]; TEAD2 (IntAct/BioGRID) [PMID 28514442, 33961781]; TFAP2A (BioGRID) [PMID 23602572]; TFAP2C (BioGRID) [PMID 23602572]; TFAP4 (IntAct/BioGRID) [PMID 28514442, 33961781]; TIFA (BioGRID) [PMID 27217568]; TIPARP (BioGRID) [PMID 35439318]; TLK1 (BioGRID) [PMID 33961781].
HIRA interacts with TLK2 (BioGRID) [PMID 24981860, 33961781]; TOP3B (BioGRID) [PMID 35748872]; TP53BP1 (IntAct/BioGRID) [PMID 29656893]; TRAF1 (BioGRID) [PMID 33961781]; TRIM25 (BioGRID) [PMID 29117863]; TRIM55 (BioGRID) [PMID 31391242]; TRIM63 (BioGRID) [PMID 31391242]; UBE2I (BioGRID) [PMID 15561718]; UBN1 (IntAct/BioGRID) [PMID 19029251, 21807893, 22195966, 22401310, 23602572, 24981860 and 2 more]; UBN2 (IntAct/BioGRID) [PMID 19029251, 24981860, 33961781]; UPF1 (BIND/IntAct/BioGRID/HPRD) [PMID 15231747]; XAGE1A (IntAct/BioGRID) [PMID 28514442]; XAGE1B (IntAct/BioGRID) [PMID 28514442]; ZBTB10 (BioGRID) [PMID 33961781]; ZBTB48 (IntAct/BioGRID) [PMID 28514442, 33961781]; ZCCHC10 (BioGRID) [PMID 33961781].
HIRA is in a complex with ASF1A (CORUM) [PMID 14718166, 15664198]; ASF1B (CORUM) [PMID 14718166, 15664198]; CABIN1 (CORUM) [PMID 27217568, 27939217]; CHAF1A (CORUM) [PMID 15664198]; CHAF1B (CORUM) [PMID 15664198]; H3-3A (CORUM) [PMID 14718166]; H3-3B (CORUM) [PMID 14718166]; H3C1 (CORUM) [PMID 15664198]; H3C10 (CORUM) [PMID 15664198]; H3C11 (CORUM) [PMID 15664198]; H3C12 (CORUM) [PMID 15664198]; H3C2 (CORUM) [PMID 15664198]; H3C3 (CORUM) [PMID 15664198]; H3C4 (CORUM) [PMID 15664198]; H3C6 (CORUM) [PMID 15664198]; H3C7 (CORUM) [PMID 15664198]; H3C8 (CORUM) [PMID 15664198]; H4C1 (CORUM) [PMID 14718166]; H4C11 (CORUM) [PMID 14718166]; H4C12 (CORUM) [PMID 14718166]; H4C13 (CORUM) [PMID 14718166]; H4C14 (CORUM) [PMID 14718166]; H4C15 (CORUM) [PMID 14718166]; H4C16 (CORUM) [PMID 14718166]; H4C2 (CORUM) [PMID 14718166].
HIRA is in a complex with H4C3 (CORUM) [PMID 14718166]; H4C4 (CORUM) [PMID 14718166]; H4C5 (CORUM) [PMID 14718166]; H4C6 (CORUM) [PMID 14718166]; H4C8 (CORUM) [PMID 14718166]; H4C9 (CORUM) [PMID 14718166]; HAT1 (CORUM) [PMID 14718166]; IPO4 (CORUM) [PMID 14718166]; NASP (CORUM) [PMID 14718166]; OGT (CORUM) [PMID 27217568]; PHB1 (CORUM) [PMID 27939217]; RBBP4 (CORUM) [PMID 14718166]; UBN1 (CORUM) [PMID 27217568, 27939217].